GO term: RNA splicing, via transesterification reactions
Species: Rattus norvegicus
Database: Gene Ontology annotations
Description: Splicing of RNA via a series of two transesterification reactions.
Identifier: GO:0000375
Parent terms: is a RNA splicing
Child terms with annotated genes: RNA splicing, via transesterification reactions with bulged adenosine as nucleophile (1067)
Aspect: biological process
Further genes annotated only to more specific terms: 1061
Evidence codes: IEA electronic annotation; ISO sequence orthology; ISS sequence or structural similarity

Genes annotated directly (7):
- Scaf11 (SR-related CTD-associated factor 11): involved in, IEA; ISO
- Slu7 (spliceosome associated SLU7): involved in, IEA; ISO; ISS PMID:15181151
- Wdr83 (WD repeat domain 83): involved in, ISO
- Srsf10 (serine and arginine rich splicing factor 10): involved in, IEA; ISO
- Dbr1 (debranching RNA lariats 1): involved in, ISO
- Snrnp40 (small nuclear ribonucleoprotein U5 subunit 40): involved in, IEA
- Rbm17 (RNA binding motif protein 17): involved in, IEA
